Organism: Homo sapiens
Source: GenCC gene-disease validity submissions

Genes (1):
- EIF2B3 (eukaryotic translation initiation factor 2B subunit gamma): definitive (autosomal recessive, ClinGen) PMID:11835386 PMID:15136673

Disease: leukoencephalopathy with vanishing white matter 3
Identifier: MONDO:0957871
